Organism: Homo sapiens
Source: Harmonizome dataset DISEASES Text-mining Gene-Disease Association Evidence Scores
Set type: disease
Association: gene-disease associations from automated text-mining of biomedical literature
Measurement: association by text-mining

Genes (9):
CGA HTR1B CHRNA7 SLC6A4 CHRFAM7A ADRB1 TPH1 HTR1A NPY

Gene list: intermittent explosive disorder
An impulse control disorder that involves the episodic inability to control violent impulses with a disproportionate degree of aggressiveness. (Human Disease Ontology, DOID_12401)
